Cell type: Hepatic progenitor-like cell, Pluripotent stem cell
Species: Homo sapiens
Database: CellMarker 2.0
Papers: An in vitro expansion system for generation of human iPS cell-derived hepatic progenitor-like cells exhibiting a bipotent differentiation potential. PloS one 2013 (PMID 23935837)
Tissue: Pluripotent stem cell
Condition: normal

Marker genes (2):
- ANPEP (alanyl aminopeptidase, membrane): reported as CD13; experiment (PMID 23935837)
- PROM1 (prominin 1): reported as CD133; experiment (PMID 23935837)
